# motoneuron

Organism: Homo sapiens
Source: Harmonizome dataset TISSUES Text-mining Tissue Protein Expression Evidence Scores
Set type: tissue
Association: protein-tissue associations from automated text-mining of biomedical literature
Measurement: association by text-mining

A neuron with a motor function; an efferent neuron conveying motor impulses. (BRENDA Tissue and Enzyme Source Ontology, BTO_0000312)

Genes (854):
SMN2, SMN1, SOD2, TARDBP, CHAT, GDNF, ALS2, CNTF, SOD1, NAIP, FUS, BDNF, ISL1, C9orf72, LHX3, NTF3, MUSK, MNX1, AR, DDX20, NGF, OLIG2, TAC1, SHH, GEMIN6,
CALCA, GEMIN5, NTF4, DCTN1, SLC18A3, ACHE, GEMIN7, SLC1A2, GEMIN4, NGFR, STRAP, IGHMBP2, BSCL2, SPAST, GFAP, LMNB1, SYP, VPS54, RAPSN, TRH, NPS, GEMIN8, CAPN15, CNTFR, CALB1,
CTSC, SETX, GRIA4, PSPN, NEFH, NKX2-2, CALB2, ISL2, IGF1, ATXN2, NRG1, UBQLN2, PVALB, GPR162, NEFM, NRTN, CTF1, GPHN, GRIA1, CASP3, COIL, SCN8A, LDB1, SLC17A6, OPTN,
MARCHF7, HNRNPA1, CST7, GRIN3B, ANG, SEMA3A, GAP43, DYNC1H1, ATF3, VCP, LGALS4, GAL, CLN8, ATL1, FOS, GRIA2, LHX4, JUN, VIP, BICD2, IGLL5, GRN, KIF5A, BCS1L, HSPB8,
VAPB, GARS1, SLC17A7, EPHB3, MAPT, GDPD5, HOXB1, HSPA4, REEP1, PVR, MAP2, AKT1, SQSTM1, PRSS12, RTN4, EXOSC3, VSX2, PHOX2A, LAMB2, EPHA4, PPFIA3, ZPR1, MN1, NIPA1, HTR1A,
HSPB1, TH, OLIG1, CHODL, FGF2, GAD2, NOP56, MAP1B, HOXD10, BAX, AIF1, SCN10A, DOK7, KIF5C, ZNF512B, GTF2H2, BTBD10, LIFR, PLS3, CAMP, HTRA2, PPFIA1, TACR1, NPY, GLB1,
GLG1, ALS2CL, LIX1, SYN1, MGAM, RBFOX3, DNAH8, RNF19A, TNR, ARTN, BCHE, FBXW9, PLXNA4, MYBPC1, GABBR1, LEO1, CHRNA4, FOXP1, RET, DBX1, HEXA, GRIN2A, PAX6, C7orf57, FAT1,
SPG11, CDK5, EN1, ETV4, FGF1, TAF15, FIG4, NEUROG2, DECR1, DNAAF9, TBX20, SLC17A5, GLI1, PRMT5, DNTT, GAD1, GRIN3A, L1CAM, NES, GLI3, ASCL1, HSF1, SIGMAR1, CNTN2, ARPP21,
SLC33A1, DBH, DBX2, CHMP2B, EFNA5, MYOG, SLC32A1, GRIK1, HNRNPR, DNAH12, DNAH14, SMO, INA, TRGJP2, KIFAP3, TUBA1A, DNAJB2, NTN1, TAF9B, ARHGEF28, ERBB3, ECEL1, GDF5, PHAX, CHRNE,
DNAH9, CST3, DNAJB1, SCN3A, GLI2, GFRA1, GJD2, DNAH5, HSPB3, EMC7, CLN6, SLITRK1, MBP, MAP4, ZFPM1, GYPA, TMPRSS5, ISLR2, SST, HCRT, TPRKB, GRIN2D, ACTB, RTN4R, TRA2B,
TAMALIN, HNRNPDL, LSM11, LRRN2, NOTCH1, CRIM1, KCNK9, ACTG1, TBCE, INS, NCAN, ENO2, GRM1, LHX1, SPECC1, GLE1, HNRNPC, FBLL1, LINC02914, NEFL, NRN1, BAG1, DPP6, CYFIP2, ERBB4,
NEUROG1, DERL1, NFE2L2, CBS, PLXNA3, CCK, CREB1, MYOD1, MOG, NRCAM, ELP3, STAT3, NCAM1, UTS2, SLC1A3, CALM3, CALM2, ADA, CALM1, DPYSL2, PQBP1, ZFYVE26, TNF, DNAJC11, CNR1,
NDUFB11, RBM45, BSN, KCNG4, ALG10, DES, PTN, VRK1, CDH7, SERPINE2, MFN2, SNRPD2, GPR176, BCL2L1, ZNF699, TSPO, TTBK1, TGFB1, NRP1, PRIMA1, HTR2C, CDH20, HOXC10, ZC4H2, KCNJ14,
NTN3, CDH19, BAG2, LINGO3, KCTD20, P2RX7, NKX6-2, EDA, MYPOP, PRPH, MAG, SEMA3E, BBS2, BMPR2, OLIG3, ELAVL1, IRX6, SERF1B, SERF1A, ACP3, LSM10, ARHGEF3, ATP7A, CAST, KIF1A,
KRT86, CADM3, SMNDC1, GFRA2, ALDH1A2, HOXA1, VEGFA, PLXNA1, EIF4G2, B3GAT1, FBN2, BNIPL, SYT1, FGF5, XIAP, DNAJC5, TRPV2, NKX6-3, REXO2, UTRN, LGALS1, BICD1, USPL1, JMJD6, DYNC1LI2,
HTR3A, GRM5, AGTPBP1, PSD4, NOS1, NFASC, NFKBIZ, RAC3, RELN, HOXA2, ANKFY1, RAC1, PLXND1, HOXB2, EEF1A2, SYNM, VAMP1, SNRPD1, ROBO3, HMOX1, LMCD1, SCO2, RAB24, EEA1, HOXC9,
TRHR, AGPAT2, IRX3, PLXNA2, ELAVL3, ELAVL4, CDH2, EGR3, PRKN, HHAT, EPHA3, EFNA2, CARD17P, TUBA1C, SLC52A3, ADCY2, SDF4, HOXC8, TRPC7, ADCYAP1, DCP1B, IL6, KIF21A, NMNAT1, ATXN3,
SEMA3F, CCR10, BRWD1, FXN, PPIF, SNRPB2, YIF1A, PPP4R2, GRIN2B, BLCAP, HOXA5, GRIA3, STRN, NMT1, ELAVL2, CPN1, NRSN1, CD44, HDAC9, GAA, IGFALS, PMP22, BCL11B, PTCH1, SRSF1,
RAG2, GABARAPL1, DAO, YWHAQ, REEP2, PTPRZ1, DRG2, DCC, ANK2, TACR2, DAXX, KCNA6, EVX1, SNAP23, CASP8, CADM4, SV2A, PABPC1, MSTN, BECN1, NRG2, TES, TGFB2, CADM1, FBXO32,
PRPF40A, FGFR1, MYH1, HTT, ARK2C, NALCN, HS1BP3, SORT1, CHGB, RINL, MYCBP2, HNRNPA2B1, AIFM1, LRRC4, SV2B, SNAP25, SLC12A5, ABT1, AFG3L2, NTS, TXN, GJB1, DMD, FGF9, TXLNA,
SEMA6A, PTGS2, SRSF9, TAP1, GAS1, CHRM2, COPA, CAT, PHGDH, DCTN2, DYRK2, MICAL3, NPAS3, MARCHF3, CLP1, CLN5, TRPV1, HLA-B, ZNF197, HSP90AA1, MLLT6, SSNA1, MAOB, G3BP1, MAPK8,
SUN3, KIF5B, FBXO38, CD4, POU4F1, ROBO2, PAX3, WDFY1, PLEKHG5, NFIL3, UNC5C, SEMA6D, FXYD3, DRGX, TRBC1, NTM, P2RX1, NSF, SRC, DPYSL3, KCNJ2, MED18, UNC13B, TET1, SCN1B,
KCNJ12, KLC2, TPPP3, CREBBP, P2RX2, KIF1B, SNX18, SPTBN5, LINGO2, PAX7, EIF2AK3, RAB27A, CA4, GRM4, ACSBG2, COL25A1, SRPX2, MED21, VCAN, SV2C, VPS52, ATP2B2, OTUB2, HSPA8, PRNP,
GRIN2C, GRP, HOXC6, DBN1, CAMK2G, TIA1, CDC42, NAV1, PFN1, VPS13A, SCG2, NKX6-1, STXBP1, CACNA1D, CLU, CYC1, CNTN4, REG3A, DAG1, ARHGAP22, PPP4C, ST13, MATR3, TMBIM4, BCL2L11,
KIFC2, ITPR2, VAPA, ALLC, PSEN1, DBR1, PNPLA6, GDF11, ADAR, SNRPA, TFG, LMX1B, YIPF1, SIRT1, SCYL1, HSPA12A, LTF, GABARAP, CTRL, SPG7, AKT3, BIRC2, VDAC1, GUCY2C, APP,
NPR1, IRX2-DT, NR1H2, CARM1, PTPRS, TBL1X, TRPV4, CANX, ANO8, CACNA1B, CNOT2, CRYAB, HOXA3, KLF7, NRP2, TLX3, KCNK3, PITPNA, AMPH, SYT3, TYRO3, PSAP, EFNB3, LIF, PDYN,
CALR, DNM2, HRK, PARP1, STRADB, IL1B, DNMBP, SNCA, DST, HSF2, HES5, KCNN3, MYF5, RRAD, MECOM, PAX2, PTPRM, KHDRBS3, SCN4A, UTS2B, MTMR2, SPART, PYGL, OPRM1, CDH6,
CXADR, SIM1, KATNA1, ERBB2, MED6, PRDM8, ESR1, CYBB, MAPK8IP3, FZD2, TF, KLF10, CDK2AP1, GAPDH, MMD, HEXB, CTXN1, TEK, SCAND2P, MED17, AVPR2, ONECUT3, HTR5A, UTS2R, PRUNE2,
UNC5A, STON2, TBL1Y, CHRNA2, CXCL12, STAU1, PLEK, TNFRSF1A, CYP7B1, GBE1, SLC6A15, BAG3, MAPK14, CLIP3, MET, KCNQ2, TP53, ELANE, PFN2, FASLG, NUMB, FST, CFL1, LY6H, PCDH11Y,
CDC16, ULK1, CSN3, TBC1D24, PRDX3, ADAMTSL1, CELSR3, WNT9A, PYGM, CMKLR2, CRCP, WNT3A, DDX19B, TIAL1, PGM3, PCDH11X, SNCG, NTRK2, PYGB, MOGS, NIPSNAP1, APPL1, RD3, P2RY1, CHML,
UBE2I, CPA1, TP73, GATA2, EEF1A1, SCN7A, SF3A2, PCDH10, CACNG1, GJB6, PTPRU, GBX2, CHMP3, VEGFB, CLN3, CRIPT, FOXP2, DDX47, IGFBP6, NRXN2, MAP3K5, NLGN2, XBP1, SYT2, TXNL1,
PPM1F, SPON1, SLC1A1, CADM2, EMX1, HDAC4, EMP3, ATG5, BMP4, PANX1, SEMA5A, ZNF503, TBCB, CDK20, MPZ, GIGYF2, FGD4, ANK1, GLRB, BCL2, CDIP1, RICTOR, ZFYVE27, MTOR, ENTPD5,
PRND, SULT2B1, IGBP1, IGF2, MCF2, EMG1, CDH12, NET1, FN1, MYH6, SOX2, PDZRN3, CCNC, TACR3, CS, KLC3, FOLH1, ONECUT1, RRM2, GALR1, HAPLN4, TRIM63, HMGB1, GPX4, GSK3B,
SEMA4F, CHRD, GNB5, AGAP2, EPB41L1, APEH, FAS, HTRA1, SP9, ADRA1D, ABCC8, GALR2, TRIM37, AP1M2, AP2M1, WNT2, MYL12A, NEUROG3, ADRA1A, CLEC3A, MAEA, CLEC2B, CLEC10A, SUCLG2, ID2,
TGM2, SPTA1, MCM8, JAG1
